GO term: intracellular histidine homeostasis
Species: Candidozyma auris
Database: Gene Ontology annotations
Description: A homeostatic process involved in the maintenance of a steady state level of histidine within a cell.
Identifier: GO:0090464
Synonyms: cellular histidine homeostasis; histidine homeostasis
Parent terms: is a intracellular amino acid homeostasis
Aspect: biological process
Evidence codes: IEA electronic annotation

Genes annotated directly (1):
- B9J08_001893: acts upstream of or within, IEA
